# negative regulation of microtubule binding (GO:1904527)

Organism: Rattus norvegicus
Source: miEAA, GO Annotations indirect mature

microRNAs (1):
- rno-miR-26a-5p
